Organism: Homo sapiens
Source: Enrichr library lncHUB lncRNA Co-Expression
Set type: genes whose expression correlates most with the named gene across public RNA-seq samples
Resource: https://amp.pharm.mssm.edu/lnchub/

Genes (100):
- ZNF583 (zinc finger protein 583)
- ACYP2 (acylphosphatase 2)
- THNSL1 (threonine synthase like 1)
- ZFP2 (ZFP2 zinc finger protein)
- DNAJC18 (DnaJ heat shock protein family (Hsp40) member C18)
- RNF180 (ring finger protein 180)
- CDC14B (cell division cycle 14B)
- SALL2 (spalt like transcription factor 2)
- CRBN (cereblon)
- GLUD1 (glutamate dehydrogenase 1)
- MRPS14 (mitochondrial ribosomal protein S14)
- IDNK (IDNK gluconokinase)
- MPDZ (multiple PDZ domain crumbs cell polarity complex component)
- THAP5 (THAP domain containing 5)
- CYB5D2 (cytochrome b5 domain containing 2)
- USP30 (ubiquitin specific peptidase 30)
- PEX12 (peroxisomal biogenesis factor 12)
- SLC35A5 (solute carrier family 35 member A5)
- FAM229B (family with sequence similarity 229 member B)
- LYRM9 (LYR motif containing 9)
- DCTN4 (dynactin subunit 4)
- TAPT1 (transmembrane anterior posterior transformation 1)
- TMEM128 (transmembrane protein 128)
- CCDC121 (coiled-coil domain containing 121)
- RETREG2 (reticulophagy regulator family member 2)
- ANKRD46 (ankyrin repeat domain 46)
- MOCS2 (molybdenum cofactor synthesis 2)
- PTGR2 (prostaglandin reductase 2)
- SENP8 (SUMO peptidase family member, NEDD8 specific)
- MMUT (methylmalonyl-CoA mutase)
- SKP1 (S-phase kinase associated protein 1)
- ZFAND3 (zinc finger AN1-type containing 3)
- TCAIM (T cell activation inhibitor, mitochondrial)
- COA5 (cytochrome c oxidase assembly factor 5)
- CGRRF1 (cell growth regulator with ring finger domain 1)
- ZBED11 (zinc finger BED-type containing 11)
- TEX56P (testis expressed 56, pseudogene)
- ACBD5 (acyl-CoA binding domain containing 5)
- RAB41 (RAB41, member RAS oncogene family)
- MASP1 (MBL associated serine protease 1)
- SAMD14 (sterile alpha motif domain containing 14)
- SERP2 (stress associated endoplasmic reticulum protein family member 2)
- ZNF181 (zinc finger protein 181)
- HNMT (histamine N-methyltransferase)
- TATDN3 (TatD DNase domain containing 3)
- SMIM11B
- GET1 (guided entry of tail-anchored proteins factor 1)
- C18orf32 (chromosome 18 open reading frame 32)
- ZFP1 (ZFP1 zinc finger protein)
- ZNF843 (zinc finger protein 843)
- SERINC1 (serine incorporator 1)
- MOCS1 (molybdenum cofactor synthesis 1)
- ALDH5A1 (aldehyde dehydrogenase 5 family member A1)
- CRYZL1 (crystallin zeta like 1)
- PHYHIPL (phytanoyl-CoA 2-hydroxylase interacting protein like)
- ETFBKMT (electron transfer flavoprotein subunit beta lysine methyltransferase)
- TLCD5 (TLC domain containing 5)
- UBE2D4 (ubiquitin conjugating enzyme E2 D4)
- HDHD2 (haloacid dehalogenase like hydrolase domain containing 2)
- ZHX3 (zinc fingers and homeoboxes 3)
- ISCA1 (iron-sulfur cluster assembly 1)
- ZSCAN26 (zinc finger and SCAN domain containing 26)
- NSL1 (NSL1 component of MIS12 kinetochore complex)
- NKIRAS1 (NFKB inhibitor interacting Ras like 1)
- FBXL17 (F-box and leucine rich repeat protein 17)
- ECI2 (enoyl-CoA delta isomerase 2)
- ST13 (ST13 Hsp70 interacting protein)
- OSGEPL1 (O-sialoglycoprotein endopeptidase like 1)
- C11orf71 (chromosome 11 open reading frame 71)
- KAT2B (lysine acetyltransferase 2B)
- OCIAD1 (OCIA domain containing 1)
- MORN4 (MORN repeat containing 4)
- ABAT (4-aminobutyrate aminotransferase)
- ZNF25 (zinc finger protein 25)
- EID1 (EP300 interacting inhibitor of differentiation 1)
- ATP6V0E2 (ATPase H+ transporting V0 subunit e2)
- NUDT6 (nudix hydrolase 6)
- TRIM23 (tripartite motif containing 23)
- FAM8A1 (family with sequence similarity 8 member A1)
- MXI1 (MAX interactor 1, dimerization protein)
- CDKL3 (cyclin dependent kinase like 3)
- CRYL1 (crystallin lambda 1)
- ARB2A (ARB2 cotranscriptional regulator A)
- SIRT3 (sirtuin 3)
- IQCK (IQ motif containing K)
- MAGI2 (membrane associated guanylate kinase, WW and PDZ domain containing 2)
- BBS2 (Bardet-Biedl syndrome 2)
- GABARAPL2 (GABA type A receptor associated protein like 2)
- KBTBD3 (kelch repeat and BTB domain containing 3)
- ZDHHC15 (zDHHC palmitoyltransferase 15)
- NDFIP1 (Nedd4 family interacting protein 1)
- CBR4 (carbonyl reductase 4)
- SMIM11 (small integral membrane protein 11)
- PEX19 (peroxisomal biogenesis factor 19)
- CDNF (cerebral dopamine neurotrophic factor)
- CTSO (cathepsin O)
- KLF15 (KLF transcription factor 15)
- IGIP (IgA inducing protein)
- BORCS7 (BLOC-1 related complex subunit 7)
- B4GAT1 (beta-1,4-glucuronyltransferase 1)

Gene list: TRAM2-AS1
